# neuron projection regeneration

Organism: Homo sapiens
Source: Harmonizome dataset GO Biological Process Annotations 2025
Set type: biological process
Association: gene-biological process associations from curated gene annotations
Measurement: association by literature curation

The regrowth of neuronal processes such as axons or dendrites in response to their loss or damage. (Gene Ontology, GO_0031102)

Genes (10):
- MAPK8IP3 (mitogen-activated protein kinase 8 interacting protein 3)
- PTN (pleiotrophin)
- NREP (neuronal regeneration related protein)
- RTN4RL2 (reticulon 4 receptor like 2)
- OMG (oligodendrocyte myelin glycoprotein)
- DHFR (dihydrofolate reductase)
- FOLR2 (folate receptor beta)
- GAP43 (growth associated protein 43)
- MTR (5-methyltetrahydrofolate-homocysteine methyltransferase)
- RTN4RL1 (reticulon 4 receptor like 1)

Link: http://amigo.geneontology.org/amigo/term/GO:0031102
